Ldhd
Mus musculus, miEAA, NPInter precursor

microRNAs (4):
mmu-mir-214, mmu-mir-212, mmu-mir-451a, mmu-mir-302a
